microRNA set: RP11-1299A16.3
Species: Homo sapiens
Database: miEAA, NPInter mature

microRNAs (1):
hsa-miR-106a-3p
